PMC3151145 F1
Homo sapiens, Enrichr library PFOCR Pathways 2023

Study: PMC3151145
Set type: genes read from a pathway figure of a published paper
Resource: https://pfocr.wikipathways.org/

Genes (9):
- ACAT1 (acetyl-CoA acetyltransferase 1)
- HMGCR (3-hydroxy-3-methylglutaryl-CoA reductase)
- CD36 (CD36 molecule (CD36 blood group))
- ABCG1 (ATP binding cassette subfamily G member 1)
- CD14 (CD14 molecule)
- LDLR (low density lipoprotein receptor)
- NPC2 (NPC intracellular cholesterol transporter 2)
- TLR4 (toll like receptor 4)
- NPC1 (NPC intracellular cholesterol transporter 1)
